Organism: Macaca mulatta
Source: Gene Ontology annotations
Aspect: biological process
Evidence codes: IEA electronic annotation

Genes annotated directly (1):
- TCF12 (transcription factor 12): involved in, IEA

Further genes annotated to more specific terms (4):
- CRHBP (corticotropin releasing hormone binding protein)
- GNRHR (gonadotropin releasing hormone receptor)
- GNRHR2 (gonadotropin releasing hormone receptor 2)
- GPR173 (G protein-coupled receptor 173)

GO term: response to gonadotropin-releasing hormone
Any process that results in a change in state or activity of a cell or an organism (in terms of movement, secretion, enzyme production, gene expression, etc.) as a result of a gonadotropin-releasing hormone stimulus. Gonadotropin-releasing hormone (GnRH) is a peptide hormone responsible for the release of follicle-stimulating hormone (FSH) and luteinizing hormone (LH) from the anterior pituitary. GnRH is synthesized and released by the hypothalamus.
Identifier: GO:0097210
Synonyms: response to GnRH
Parent terms: is a response to peptide hormone
Child terms with annotated genes: cellular response to gonadotropin-releasing hormone (4)
